bromoenol lactone
Homo sapiens, DSigDB

Evidence: PubChem bioassay activity

Targets (8):
- ALDH1A1 (aldehyde dehydrogenase 1 family member A1): Potency 0.5012 uM; Potency 0.6309 uM
- ATAD5 (ATPase family AAA domain containing 5): Potency 18.3489 uM
- ATXN2 (ataxin 2): Potency 25.1189 uM
- HPGD (15-hydroxyprostaglandin dehydrogenase): Potency 19.9526 uM
- KCNH2 (potassium voltage-gated channel subfamily H member 2): Potency 5.6234 uM
- MAPT (microtubule associated protein tau): Potency 17.7828 uM
- RGS4 (regulator of G protein signaling 4): Potency 9.4662 uM
- VDR (vitamin D receptor): Potency 17.7828 uM
